Set: XL765
Species: Homo sapiens
Database: Enrichr library DGIdb Drug Targets 2024
Set type: protein targets of a drug or compound
Resource: https://dgidb.org/

Genes (9):
CRTC1 CRTC2 MTOR PIK3CA PIK3CB PIK3CD PIK3CG PIK3R1 PTEN
